Disease: MASA syndrome
Species: Danio rerio
Database: Alliance of Genome Resources disease annotations
Description: A hereditary spastic paraplegia that is characterized by hydrocephalus, spasticity of the lower limbs, adducted thumbs, aphasia, seizures, agenesis of the corpus callosum and intellectual disability in the mild to moderate range.
Identifier: DOID:0060246
Synonyms: adducted thumb with mental retardation; clasped thumb and mental retardation; congenital clasped thumb with mental retardation; Crash syndrome; Gareis-Mason syndrome; hereditary spastic paraplegia 1
Parent terms: is a X-linked recessive disease; is a intellectual disability; is a syndrome; is a hereditary spastic paraplegia
Evidence codes: IEA electronic annotation

Associated genes (8):
- nrcama (neuronal cell adhesion molecule a): implicated via orthology, IEA based on Nrg (Dme), lad-2 (Cel), sax-7 (Cel)
- trpm7 (transient receptor potential cation channel, subfamily M, member 7): implicated via orthology, IEA based on gtl-2 (Cel)
- nfascb (neurofascin homolog (chicken) b): implicated via orthology, IEA based on Nrg (Dme), lad-2 (Cel), sax-7 (Cel)
- chl1a (cell adhesion molecule L1 like a): implicated via orthology, IEA based on Nrg (Dme), lad-2 (Cel), sax-7 (Cel)
- l1camb (L1 cell adhesion molecule, paralog b): implicated via orthology, IEA based on L1CAM (Hsa), L1cam (Mmu), Nrg (Dme), lad-2 (Cel), sax-7 (Cel
- chl1b (cell adhesion molecule L1 like b): implicated via orthology, IEA based on Nrg (Dme), lad-2 (Cel)
- l1cama (L1 cell adhesion molecule, paralog a): implicated via orthology, IEA based on L1CAM (Hsa), L1cam (Mmu)
- nfasca (neurofascin homolog (chicken) a): implicated via orthology, IEA based on Nrg (Dme), lad-2 (Cel), sax-7 (Cel)
